Organism: Homo sapiens
Source: Harmonizome dataset HMDB Metabolites of Enzymes
Set type: metabolite
Association: protein-metabolite associations by manual literature curation
Measurement: association by literature curation

Genes (34):
MOGAT3, LIPE, PNPLA4, PNPLA3, APOC3, SLC27A1, PNLIP, CPT2, LIPG, APOA4, DGAT2, APOA1, P4HB, LPL, MOGAT1, LIPF, CETP, DGAT1, PNLIPRP1, CD36, APOA5, PLB1, MOGAT2, CES1, MTTP,
APOB, LIPA, CPT1B, APOE, CPT1A, LIPC, PNLIPRP2, CEL, MGLL

Gene list: TG(22:0/22:5(4Z,7Z,10Z,13Z,16Z)/20:4(8Z,11Z,14Z,17Z))
Link: http://www.hmdb.ca/metabolites/HMDB46826
